leukotriene-C4 synthase activity
Macaca mulatta, Gene Ontology annotations

Catalysis of the reaction: leukotriene C(4) = glutathione + leukotriene A(4).

Identifier: GO:0004464
Parent terms: is a carbon-sulfur lyase activity
Aspect: molecular function
Evidence codes: IBA biological aspect of ancestor; IEA electronic annotation

Genes annotated directly (4):
- ALOX5AP (arachidonate 5-lipoxygenase activating protein): enables, IBA
- LTC4S (leukotriene C4 synthase): enables, IEA; IBA
- MGST2 (microsomal glutathione S-transferase 2): enables, IEA; IBA
- MGST3 (microsomal glutathione S-transferase 3): enables, IEA
